GPBP1 (GC-rich promoter binding protein 1)
Homo sapiens, ChEA3 tissue library, lymphatic

Content: genes co-expressed with the factor in samples of this tissue

Co-expressed genes (300):
EVI2B, DDX18, SLU7, P2RY10, ELF1, RPLP2, CCDC174, RSRC2, EZR, RPL30, AP000580.1, CCNI, KDM3A, ZBTB14, RSBN1, CDC42SE2, ARID4B, OARD1, OMA1, ZHX2, AFTPH, BAZ1A, GNA13, ZNF184, EVI2A,
ZNF165, CCDC66, MXI1, GGNBP2, DDX46, ZMYM5, ZNF253, RPS25, GPR183, RPL31, SFMBT1, EBAG9, YTHDC1, TAF7, PPTC7, PRPF38B, GPR18, SELL, OFD1, BIRC3, RPS15A, THAP2, POLR1D, PHF20, RPL11,
HNRNPDL, LY9, USPL1, AC020550.7, ZNF830, ATP5MFP6, LIAS, EIF3H, FGF9, RP11-213G2.3, RFX7, RPL5, CWC25, TXLNG, TRAV12-1, RHOH, ARID4A, WAC, ATF1, TRAV36DV7, RAB21, OXSR1, ZDHHC2, CXorf65, PUS10,
NACA, PPHLN1, TRAV29DV5, PPIL4, CDKN1B, SLTM, TRBV24-1, HLA-U, ZNF394, CEP95, ZBTB11, RPS27, RIOK1, DDX50, GATAD2B, PRDM2, SRSF3, SRRM1, VCPKMT, RAB30, TAB2, ANKRD49, PPM1B, SLAIN1, SIN3A,
UTP23, NUDCD2, MPHOSPH8, IKZF5, GOLGA5P1, RNMT, IGLV5-37, SINHCAF, CCR7, ZNF134, BLOC1S5, OR7E26P, TRAT1, PPIG, PPP4R3A, MIS12, CLEC2D, RPS6, CTD-2017C7.3, CXCR4, ZNF430, PIAS1, GGPS1, WAPL, SMNDC1,
KMT2E, AC010733.5, UBE2D3, ZNHIT3, UBA52, RAB39B, RBM25, CRLF3, NGLY1, C12orf42, RP11-537I16.2, ZBTB25, PHF3, NKRF, TRBV7-1, PKMP3, ARF6, CD83, CLK4, SRSF7, RAB9A, C9orf78, RPS13, PTPN2, ZBED8L,
IKZF1, BCL2, ANKRD12, TAF3, NOL7, CEP57, RPF1, EEF1B2, CD28, FOXP1, SETD2, SH3KBP1, CHRAC1, DNAJC19P5, BACH2, TRMT10B, USP16, ABI1, RSL1D1, LSM14A, ZCCHC8, ZBTB24, THUMPD2, MAGEH1, CCSER2,
PM20D2, TRAV39, UBE2B, ANKRA2, HIVEP1, MAPK1IP1L, RLF, CHCHD7, NR3C1, RPL7, RP4-756H11.5, ZNF548, TMEM116, RP4-612B18.3, SENP1, UIMC1, ZNF14, HNRNPH3, EDAR, TASL, NR4A2, NDUFAF7, IL24, PRDM4, PCF11,
FBXO33, SH3YL1, RPL6, UFM1, CHD2, CDKN2D, HMGN1P2, PRRC2C, RP11-572P18.1, IGLV2-5, FCMR, ZC3H8, CCNT1, TRAV12-3, TNFSF8, PIP4K2A, YPEL5, WIPF1, HELB, FAM107B, EIF3M, WTAP, ZNF669, TRABD2A, MTRF1,
RPS11, MEX3C, ERCC5, SESN3, IGLJ3, APEX1, NSA2, DUSP11, ZRSR2, USP47, TRAJ25, KLK1, TMEM170A, TMEM81, PHF11, ANKHD1, REL, CWC22, IGKV5-2, RBM27, CNST, RP11-14I17.1, NIPBL, OSBPL11, EBF1,
PNN, CXorf38, MAGOH2P, CRNKL1, CCDC28A, ING2, KAT6A, THAP12, EIF5AP3, RP1-267D11.1, DNAJC21, RNGTTP1, THOC1, CEP135, CIRSR, SHOC2, MIMS1, DNAJA1, PPIL3, TARS3, PLEKHF2, RPL19, DARS1, RAD21, VN1R83P,
NOL8, ATXN7, RBM11, RPS4X, RAB8B, H2AZ2, RP11-731J8.1, UBE2V1P1, ETV3, IGLV2-28, JMY, SRSF4, IGKJ3, ATG12, PHF12, SYF2, TPT1P10, PPP2R5C, IFT57, ARID5B, TM2D3, FAM13B, RPS6KB1, RILPL2, KATNBL1
